Transcription factor: HMGB1 (high mobility group box 1)
Organism: Homo sapiens
Source: TFLink, small- and large-scale evidence

Targets (2436):
AAK1, ABCB10, ABCG4, ABHD17A, ABHD17C, ABHD3, ABRAXAS1, ABTB1, ACACA, ACAT2, ACBD4, ACER3, ACHE, ACOT4, ACTB, ACTN3, ACTR10, ACTR3B, ACVR1, ACVR1C, ACVR2B, ADA, ADAM11, ADAMTS10, ADAMTS17,
ADAMTSL4, ADAMTSL5, ADCY5, ADCY6, ADCY7, ADCY9, ADD1, ADGRA2, ADGRA3, ADGRB1, ADGRB2, ADGRB3, ADGRE3, ADGRL1, ADNP, ADNP2, ADRA1B, ADRA1D, ADRA2B, ADRM1, AEBP2, AFAP1L1, AGAP1, AGO1, AGO2,
AGR2, AGR3, AGRN, AGTPBP1, AHDC1, AHNAK, AIFM3, AKAP1, AKAP17A, AKAP7, AKR7A2, AKT1, AKT2, AKT3, ALDH1A3, ALDH5A1, ALG1, ALG5, ALG9, ALPL, ALYREF, AMIGO1, AMIGO2, AMMECR1L, AMPD3,
ANAPC11, ANAPC2, ANKH, ANKMY1, ANKRD11, ANKRD13A, ANKRD28, ANKRD29, ANKRD31, ANKRD33B, ANKRD40, ANKRD44, ANKRD52, ANKRD54, ANKRD60, ANKRD9, ANKS1B, ANKZF1, ANO2, ANO4, ANP32A, ANP32B, ANTKMT, ANXA4, AP1S3,
AP2A1, AP3B2, AP3D1, AP3M2, AP3S1, APBA1, APBA2, APBB1, APEX1, APLP1, APLP2, APOB, APOLD1, APP, APPL1, AQP5, ARFGEF1, ARFGEF2, ARHGAP10, ARHGAP21, ARHGAP22, ARHGAP23, ARHGAP28, ARHGAP29, ARHGAP33,
ARHGAP4, ARHGAP42, ARHGAP45, ARHGEF1, ARHGEF10L, ARHGEF12, ARHGEF16, ARHGEF3, ARHGEF37, ARHGEF40, ARID1A, ARID1B, ARID2, ARID3A, ARID4A, ARID4B, ARID5A, ARL5A, ARMC10, ARPC2, ARRB1, ARSG, ARV1, ASAP1, ASB1,
ASB18, ASF1A, ASIC1, ASIC2, ASPNAT, ASPSCR1, ASTN2, ASXL1, ASXL3, ATE1, ATF1, ATG12, ATG9A, ATIC, ATL1, ATL2, ATN1, ATP11A, ATP13A1, ATP2A2, ATP2A3, ATP2B3, ATP5PD, ATP6V0C, ATP6V1E2,
ATP8B1, ATP8B2, ATP9A, ATPAF1, ATRIP, ATXN1, ATXN10, ATXN2L, ATXN7, ATXN7L1, AUTS2, AXIN2, AXL, AZIN1, B3GALNT2, B3GALT4, B3GNT2, B3GNT5, B4GALNT4, B4GALT2, B4GALT5, B4GALT6, B4GALT7, B4GAT1, BABAM2,
BACH1, BAD, BAG1, BAHCC1, BAIAP2, BAIAP2L1, BANF1, BANP, BARHL2, BARX2, BATF3, BAZ1A, BBIP1, BBOF1, BBX, BCAR1, BCAR3, BCAS4, BCL11A, BCL11B, BCL2, BCL7C, BCL9, BCOR, BCR,
BDNF, BEND6, BHLHA15, BICC1, BICD1, BICDL1, BIK, BIRC6, BIVM, BLMH, BLTP3A, BLVRB, BMAL1, BMI1, BMP1, BMP2, BMP2K, BMP4, BMP8A, BOD1, BOP1, BPNT2, BPTF, BRAF, BRD10,
BRD3, BRD4, BRD8, BRD9, BRF1, BRPF3, BRSK2, BTBD6, BTBD7, BTG1, BTNL9, BZW1, C14orf93, C15orf61, C17orf75, C19orf12, C1orf122, C1orf50, C1orf53, C1QBP, C1QTNF12, C2, C7orf25, C8G, C8orf58,
C8orf82, C8orf88, CABLES1, CABLES2, CABP7, CACHD1, CACNA1H, CACNG4, CACNG6, CACNG7, CADM4, CALHM6, CALM1, CALM2, CALM3, CAMK2D, CAMK2N1, CAMKK2, CAMSAP2, CAMTA1, CANT1, CAPN1, CAPN10, CAPN5, CAPZB,
CARHSP1, CARINH, CARM1, CARNMT1, CARNS1, CARS2, CAST, CASTOR3P, CAV1, CBARP, CBFA2T2, CBFA2T3, CBLN3, CBX3, CBX8, CCDC106, CCDC117, CCDC148, CCDC3, CCDC57, CCDC62, CCDC78, CCDC92, CCN1, CCND3,
CCNE2, CCNI, CCNJL, CCNQ, CCNY, CCNYL1, CD151, CD164, CD24, CD47, CD83, CD9, CDC16, CDC20B, CDC25A, CDC42, CDC42BPA, CDC42BPB, CDC42BPG, CDC42SE2, CDCA2, CDCA4, CDH24, CDHR2, CDHR3,
CDK2AP1, CDK5, CDK6, CDKL1, CDKN2C, CDON, CDR2, CDT1, CDV3, CDYL2, CEBPA, CELF1, CELF2, CELF5, CELSR2, CEMIP, CENPT, CEP170, CEP19, CERS1, CERS6, CFAP221, CFAP97, CFAP97D1, CFL1,
CFLAR, CHAF1A, CHAF1B, CHCHD7, CHD6, CHD7, CHD9, CHDH, CHERP, CHFR, CHID1, CHML, CHMP4B, CHMP5, CHMP6, CHN2, CHRNA3, CHRNA5, CHST10, CHST11, CHST13, CHST14, CHST15, CHST8, CHSY1,
CHTF8, CIAO1, CIB2, CINP, CIRBP, CISD2, CISD3, CITED1, CIZ1, CKAP4, CLASRP, CLCN7, CLTB, CLTCL1, CMTM3, CMTM4, CMTM7, CNIH2, CNIH3, CNNM4, CNOT6L, CNPPD1, CNTNAP3C, COBLL1, COL11A2,
COL19A1, COLEC12, COLGALT1, COMMD3, COMMD3-BMI1, COMMD7, COMT, COP1, COPG1, COPRS, COPZ2, COQ10A, COQ2, COQ5, COQ8B, CORO1A, CORO1C, CORO2B, COTL1, COXFA4, CPE, CPEB1, CPLX3, CPNE5, CPNE7,
CPSF1, CPSF3, CRACR2B, CREB3, CREB5, CREBBP, CREG1, CREM, CRIM1, CRIPAK, CRLF1, CRLF3, CRLS1, CRPPA, CRTC1, CRTC3, CSF1, CSGALNACT2, CSNK1E, CSNK2A2, CSRNP2, CSRP1, CSTB, CTBP1, CTBP2,
CTDNEP1, CTDP1, CTDSP1, CTNNA1, CTNNB1, CTPS2, CTSD, CTTNBP2, CTU2, CUEDC1, CUX1, CXXC5, CYB5D2, CYC1, CYFIP2, CYLD, CYP27C1, CYP46A1, CYP51A1, CYRIA, CYRIB, D2HGDH, DAB2IP, DAPK2, DAPK3,
DCAKD, DCBLD1, DCLK2, DCTD, DCUN1D1, DDAH1, DEAF1, DEDD, DENND1B, DENND5A, DENND5B, DERPC, DFFB, DGAT1, DGKE, DGKI, DGKQ, DGLUCY, DHX9, DIAPH1, DIDO1, DIPK1B, DIS3L, DISP2, DIXDC1,
DKK3, DLK2, DLL1, DLST, DLX4, DLX6, DNAAF9, DNAH10, DNAI1, DNAJA2, DNAJB11, DNAJB6, DNAJC21, DNAJC25, DNAJC25-GNG10, DNAJC6, DNLZ, DNM1, DNM2, DNMBP, DOC2B, DOCK10, DOCK5, DOCK7, DOCK9,
DOK1, DOK4, DOK7, DOT1L, DPF3, DPP4, DPP7, DPP9, DPY19L3, DRAM1, DRC10, DRD4, DST, DTNA, DTWD2, DTX3, DTX4, DTYMK, DUS1L, DUSP16, DUSP2, DUSP22, DUSP28, DVL1, DVL3,
DYNC1LI2, DYNC2I2, DYRK1A, E2F4, E2F5, EARS2, EBF4, ECE1, ECHS1, EDC4, EDF1, EDIL3, EEF1D, EFEMP2, EFHC1, EFHD1, EFNA2, EFNA5, EFR3A, EGFL7, EGR3, EHBP1L1, EHMT1, EHMT2, EI24,
EIF1AD, EIF4G1, EIF4H, ELAC1, ELAVL2, ELF2, ELF4, ELFN2, ELK3, ELMOD1, ELOA, ELOVL2, ELP5, EML3, EML4, EMX1, EN2, ENAH, ENHO, ENO1, ENO3, ENOPH1, ENPP1, ENPP6, ENTPD4,
ENTPD5, ENTR1, EP300, EPAS1, EPB41L1, EPB41L2, EPC1, EPHA10, EPHA2, EPHA8, EPHB2, EPHB4, EPHB6, EPHX1, EPM2A, EPN1, EPN2, EPS8, EPS8L2, ERBIN, ERFE, ERGIC1, ERI3, ERICH1, ERMAP,
ERO1A, ESAM, ESYT2, ETNK2, ETS1, ETS2, ETV6, EVA1B, EVA1C, EVI5L, EXOC7, EXT1, EXT2, EZR, FAF1, FAIM, FAM114A1, FAM117A, FAM120A, FAM120AOS, FAM120B, FAM120C, FAM131B, FAM131C, FAM149A,
FAM171A1, FAM171A2, FAM174B, FAM193A, FAM193B, FAM217B, FAM221B, FAM222A, FAM228B, FAM241B, FAM53A, FAM78B, FAM81A, FAM89A, FAN1, FANK1, FAT1, FAXC, FBLIM1, FBLN5, FBLN7, FBN1, FBN2, FBRS, FBRSL1,
FBXL13, FBXL19, FBXL7, FBXO10, FBXO11, FBXO21, FBXO31, FBXO33, FBXO34, FBXO36, FBXO41, FBXO6, FBXW4, FBXW5, FGD6, FGF22, FGFR2, FGFRL1, FHIP1A, FHIP2B, FHL1, FIBCD1, FILIP1L, FIZ1, FLNA,
FLNB, FLNC, FLT1, FMNL1, FMNL3, FN3KRP, FNBP1, FNDC3A, FNDC4, FNIP2, FNTA, FOSL1, FOXA1, FOXC2, FOXD1, FOXJ3, FOXK1, FOXN2, FOXN3, FOXP1, FOXP2, FOXRED2, FRS3, FSCN1, FST,
FSTL3, FTCDNL1, FURIN, FXN, FYN, FZD3, FZD4, FZD6, FZD8, G3BP1, GAA, GAB2, GAB3, GALC, GALNT1, GALNT10, GALNT12, GAMT, GAREM2, GARNL3, GATAD2A, GCA, GCNT7, GCSH, GDAP1,
GDF1, GDF6, GDI1, GDI2, GDPD5, GEMIN6, GFER, GFI1, GGA2, GGPS1, GHR, GID8, GIGYF2, GJC1, GKAP1, GLI3, GLI4, GLIS3, GLS, GLTP, GLYR1, GMDS, GMEB2, GMNC, GMPR,
GNA12, GNA13, GNAI1, GNAI2, GNAL, GNAO1, GNAS, GNAZ, GNB2, GNG4, GNG7, GNL3, GNPDA1, GNPTAB, GOLGA3, GORASP1, GPAA1, GPAT4, GPC3, GPCPD1, GPLD1, GPR137, GPR137C, GPR153, GPR157,
GPR160, GPRC5B, GPS1, GPSM1, GRAMD1A, GRAMD1C, GRAMD2A, GRB10, GREB1L, GRIA2, GRIK3, GRIK4, GRIN3B, GRK2, GRK5, GRK6, GRM8, GRSF1, GSG1L, GSK3A, GSN, GSR, GTF2IRD1, GTPBP1, GTPBP6,
GUCY1A1, GXYLT2, H1-0, H2AZ2, H3-3A, HAGHL, HAPLN1, HAS3, HAUS8, HBEGF, HCN2, HCN3, HDAC11, HDAC4, HDAC9, HDGF, HDGFL3, HDHD5, HEBP1, HECTD1, HECTD2, HECW2, HES5, HES6, HEXD,
HEY2, HGD, HHEX, HHIP, HHIPL1, HIBCH, HIC1, HID1, HIPK2, HIPK3, HIRA, HIVEP2, HK1, HK2, HLCS, HLF, HMGA1, HMGB1, HMGB2, HMGN1, HNRNPA2B1, HNRNPD, HNRNPDL, HNRNPF, HNRNPL,
HOMER3, HOXD1, HOXD13, HOXD3, HOXD8, HP1BP3, HPCA, HPCAL1, HPRT1, HRAS, HRH1, HRH3, HRK, HS1BP3, HS6ST1, HS6ST3, HSF1, HSP90AA1, HSPA12B, HSPG2, HTRA3, HUWE1, HYAL2, HYI, IAH1,
IBA57, ICA1, IDH3A, IDUA, IFITM10, IFNAR2, IFNGR2, IFT80, IFT81, IGF1R, IGF2BP2, IGF2BP3, IGFBP3, IGFBP4, IGSF11, IGSF3, IGSF9B, IKZF2, IL13RA1, IL15RA, IL17D, IL17RB, IL1R1, IL20RA, IL26,
ILDR2, IMMP2L, IMPACT, IMPDH1, ING1, ING2, ING5, INO80, INPP1, INPP4A, INPP5F, INPPL1, INTS15, INTS6, IQANK1, IQCE, IQCK, IQSEC1, IRAK1, IRF1, IRF2BP2, IRF2BPL, IRS1, IRS2, IRX5,
ISOC1, ITGAM, ITGB1, ITGB1BP1, ITGB4, ITPKA, ITPKB, ITPKC, ITPR2, ITPRIPL2, JADE1, JADE2, JAG1, JARID2, JDP2, JMJD1C, JPH1, JPT1, JPT2, JRK, JUND, JUP, KANSL1, KANSL1L, KAT2B,
KAT6B, KBTBD2, KCNC1, KCNH1, KCNH3, KCNH6, KCNIP1, KCNK2, KCNK3, KCNK9, KCNMA1, KCNQ1, KCNS3, KCNT1, KCTD12, KCTD15, KCTD17, KCTD18, KCTD19, KCTD2, KCTD20, KCTD5, KCTD9, KDELR3, KDM1A,
KDM2A, KDM3A, KDM5A, KEAP1, KHDC1, KHDRBS1, KHNYN, KIAA0040, KIAA1549, KIAA1671, KIF13A, KIF1B, KIF21B, KIF27, KIF3B, KIFC2, KIFC3, KLC3, KLF11, KLF16, KLF3, KLF5, KLHDC2, KLHL21, KLHL36,
KLLN, KMT2A, KMT2D, KMT5A, KMT5B, KNOP1, KPNA1, KRABD3, KRAS, KRI1, KRT10, KRT10-AS1, KSR1, KTN1, KYAT1, L3MBTL3, L3MBTL4, LAMA5, LAMC3, LAMTOR3, LANCL1, LARGE1, LARP1, LBH, LCOR,
LCORL, LDLRAD3, LDLRAD4, LEMD2, LFNG, LGALS3, LGALSL, LGI2, LHFPL2, LHX3, LHX6, LIF, LIG3, LIMD1, LIMS1, LIMS2, LIN7B, LIN9, LIPT2, LITAF, LMBR1, LMF1, LMF2, LMO1, LMO4,
LMO7, LNX2, LOXL4, LPAR2, LPIN1, LPIN2, LRFN3, LRIG3, LRP12, LRP3, LRR1, LRRC14, LRRC20, LRRC24, LRRC28, LRRC36, LRRC8A, LRRC8B, LRRC8C, LRRC8D, LRRFIP1, LRRN2, LTBP2, LTBP3, LTBP4,
LTF, LUZP1, LYPD6, LYRM9, LYSET, LYSMD2, LZTS2, MACROD1, MACROH2A1, MADCAM1, MAEA, MAEL, MAF1, MAFF, MAGI1, MALT1, MAML1, MAN1A2, MAP1LC3B, MAP1S, MAP2, MAP2K2, MAP2K3, MAP2K5, MAP3K1,
MAP3K10, MAP3K20, MAP3K4, MAP4K2, MAP4K3, MAP4K4, MAP4K5, MAP6D1, MAP7D1, MAPK1, MAPK12, MAPK13, MAPK14, MAPK3, MAPK8IP1, MAPK8IP2, MAPK8IP3, MAPRE3, MAPT, MARCHF10, MARCHF6, MARCHF7, MARCHF8, MARCHF9, MARF1,
MARK1, MARK2, MARK4, MARS2, MARVELD1, MAST2, MAZ, MBD6, MBNL3, MBOAT2, MBOAT7, MBTD1, MBTPS1, MCAM, MCF2L, MCM3AP, MCMBP, MCOLN1, MCU, MCUB, MDFIC, MDK, ME1, ME3, MECP2,
MED13L, MED14, MED26, MEF2A, MEGF11, MEIS1, MEIS2, MELTF, MEMO1, MEST, MET, METAP1D, METTL5, METTL9, MEX3C, MFAP2, MFSD11, MGAT5, MGAT5B, MGLL, MGME1, MIB1, MICAL3, MID2, MIDN,
MIER1, MIF4GD, MIMS2, MINAR1, MIOS, MIPOL1, MISP3, MITF, MKNK2, MKRN1, MLLT3, MLLT6, MMP11, MNT, MOAP1, MOB3B, MOCOS, MORC2, MORC4, MOSMO, MPDZ, MPP3, MPST, MRPL11, MRPL20,
MRPL40, MSANTD3, MSI1, MSL1, MSN, MSRA, MTA3, MTCH1, MTHFD1L, MTHFS, MTMR1, MTMR10, MTMR4, MTMR9, MTSS1, MTSS2, MTUS2, MVB12B, MX2, MXD4, MXI1, MXRA8, MYB, MYBL2, MYL11,
MYL3, MYO18A, MYO1B, MYO1C, MYO5A, MYO9B, MYRF, MYZAP, MZT2B, NAA25, NAA38, NAA60, NAALADL2, NAB1, NACAD, NACC1, NADK2, NAGPA, NALCN, NALF2, NANOS3, NAPRT, NARF, NATD1, NAV2,
NAXE, NBL1, NCAM2, NCAPD3, NCAPH2, NCLN, NCOA1, NCOA6, NCOR2, NDNF, NDOR1, NDST1, NDST2, NDST3, NDUFAF6, NECAB2, NECAB3, NEIL1, NEK6, NELFA, NEMP2, NEO1, NEURL1, NFATC1, NFATC2,
NFE2L2, NFIA, NFIB, NFIX, NFKB1, NFYB, NGLY1, NHSL3, NIN, NIPA1, NIPBL, NIPSNAP2, NIT2, NKAIN1, NKAIN2, NKX1-1, NLGN1, NLGN2, NMD3, NME3, NME4, NMT1, NOG, NOL4L, NOM1,
NOTCH1, NOXO1, NPAS1, NPDC1, NPHP3, NPIPB2, NPLOC4, NPR2, NPTX1, NPW, NR1D2, NR2F2, NR2F6, NR3C2, NR4A1, NR6A1, NREP, NRG4, NRP1, NRXN1, NSD1, NSFL1C, NSMAF, NT5DC2, NT5DC3,
NT5M, NTAN1, NTF3, NTM, NTN1, NTNG2, NTSR1, NUBP2, NUDT14, NUDT19, NUDT3, NUP210, NUP98, NUTF2, NWD1, NXF1, NXPH3, NXPH4, NYAP1, OARD1, OAT, OCC1, OGFOD3, OGFR, OGG1,
OLFML2A, ONECUT2, OPCML, OPN3, OPRL1, OR5AK2, ORAI1, ORAI2, OSBPL1A, OSBPL5, OSGEP, OSGIN2, OSTM1, OTUD1, OTUD4, P2RX4, P2RX5, P3H1, P4HB, P4HTM, PABPC4, PACS1, PACS2, PACSIN2, PALM,
PALS2, PAM16, PANK3, PANK4, PAQR5, PAQR8, PARK7, PARP1, PARP12, PARP6, PATL1, PATZ1, PAWR, PAX6, PAXIP1, PBRM1, PBX3, PC, PCBP1, PCDH7, PCGF2, PCMTD2, PCNX1, PCNX2, PCSK4,
PCYOX1L, PCYT2, PDCD2, PDE10A, PDE2A, PDE4B, PDE7A, PDE8A, PDE9A, PDGFB, PDIK1L, PDLIM4, PDS5B, PDZD2, PDZD4, PELI3, PER2, PEX5, PEX7, PFKP, PFN1, PFN2, PFN4, PGAM5, PGCKA1,
PGD, PHACTR2, PHC1, PHC2, PHF10, PHF11, PHF13, PHF19, PHF2, PHF20L1, PHF21A, PHF21B, PHF23, PHF24, PHF3, PHRF1, PI4K2B, PIF1, PIGQ, PIGX, PIK3CA, PIK3CB, PIK3R2, PIM3, PINK1,
PIP4K2B, PIP5K1B, PIP5K1C, PITPNC1, PITPNM1, PITPNM3, PKDCC, PKIA, PKIG, PKM, PKN1, PKNOX1, PKP4, PLAAT1, PLAG1, PLAGL2, PLAU, PLBD2, PLCB1, PLCB3, PLCB4, PLCD3, PLCL1, PLCL2, PLD2,
PLEC, PLEK2, PLEKHA2, PLEKHG4, PLEKHG5, PLEKHH1, PLEKHH3, PLK3, PLK5, PLOD2, PLPP4, PLSCR4, PLXNA3, PLXNA4, PLXNB1, PLXNB2, PLXND1, PM20D1, PMP22, PMPCA, PMS2, PNKD, PNPLA2, PNRC1, PODNL1,
PODXL2, POFUT1, POGLUT2, POLD3, POLE, POLG, POLR1D, POLR3H, POMGNT1, POMGNT2, POPDC3, PPARA, PPARG, PPFIA1, PPIF, PPM1F, PPM1M, PPP1R14B, PPP1R35, PPP1R37, PPP1R7, PPP1R9A, PPP1R9B, PPP2R3B, PPP2R5C,
PPP3CB, PPP3R1, PPP4R1, PPP4R3A, PPP4R4, PPP5D1P, PPP6R2, PPTC7, PRDM2, PRDM4, PRELID1, PREX1, PREX2, PRICKLE1, PRICKLE4, PRKACA, PRKAR1A, PRKCA, PRKCB, PRKCD, PRKCQ, PRKX, PROK2, PROS1, PROSER2,
PRPF40B, PRPS2, PRR16, PRR36, PRR5, PRR5-ARHGAP8, PRRC1, PRRT4, PRSS23, PRSS27, PRSS36, PRXL2B, PRXL2C, PSCA, PSD3, PSEN2, PSIP1, PTAR1, PTBP3, PTCH1, PTEN, PTGES2, PTH1R, PTK7, PTMA,
PTP4A2, PTP4A3, PTPN11, PTPN4, PTPRA, PTPRB, PTPRE, PTPRG, PTPRJ, PTPRK, PTPRN2, PTPRS, PTPRU, PTPRZ1, PTS, PTTG1IP, PUF60, PURB, PXK, PXMP2, PXN, PXT1, PXYLP1, PYGO1, PYGO2,
QDPR, QKI, QSOX1, QSOX2, R3HDM2, R3HDM4, RAB11FIP2, RAB12, RAB15, RAB20, RAB23, RAB24, RAB26, RAB31, RAB32, RAB3IL1, RAB40C, RAB44, RABEP1, RABL6, RAD21, RAD23B, RAD51D, RAI1, RAI14,
RAI2, RALA, RALB, RALBP1, RALGDS, RALGPS1, RALGPS2, RAMP2, RAN, RAP1B, RAP1GAP, RAP1GDS1, RAP2B, RAPGEF2, RAPGEF5, RASD1, RASD2, RASGRF2, RASGRP1, RASGRP2, RASSF3, RAVER2, RBAK, RBAK-RBAKDN, RBBP6,
RBBP7, RBFOX2, RBKS, RBM23, RBM24, RBM26, RBM44, RBPJ, RBPMS, RC3H1, RCAN2, RCC1, RCC1L, RCC2, RCN1, RCOR1, RCOR2, RDH10, RECQL4, REEP2, REEP5, RELA, RELB, RELN, REPS1,
REPS2, RERE, REST, RETREG2, RFLNA, RFNG, RGMA, RGMB, RGPD5, RGS14, RGS17, RGS19, RGS22, RGS7, RGS9BP, RHBDF1, RHBDL3, RHOBTB1, RHOBTB2, RHOBTB3, RHOC, RHOD, RHOF, RHOG, RHOQ,
RHOT1, RHPN1, RIC1, RILPL1, RIMKLB, RIMS2, RIN3, RMI2, RMND5B, RND2, RNF10, RNF126, RNF130, RNF144A, RNF146, RNF152, RNF166, RNF180, RNF208, RNF213, RNF215, RNF217, RNF220, RNF227, RNF38,
RNFT1, ROBO3, ROM1, ROR2, RPA1, RPL6, RPL7, RPS19, RPS27L, RPS29, RPS6KA4, RPS6KA5, RRAGD, RRP36, RSAD1, RSBN1L, RUFY1, RUFY2, RUNX1, RUNX2, RXRA, RYBP, SACK1G, SACK1H, SAMD10,
SAMD11, SAMD13, SAMD14, SAMD15, SAMD4A, SAMD5, SAP130, SATB1, SBF1, SBK1, SBNO2, SCAF4, SCAMP5, SCAP, SCML2, SCN1B, SCN8A, SCRT1, SDC1, SDF4, SDK1, SEC24B, SEC63, SEMA3C, SEMA6D,
SEMA7A, SEPTIN10, SEPTIN3, SEPTIN4, SEPTIN8, SEPTIN9, SERINC2, SERINC4, SERTAD2, SESN1, SESTD1, SET, SETBP1, SETD1B, SETMAR, SEZ6, SFXN1, SGCB, SGK3, SGMS2, SGO2, SGPL1, SH2B3, SH2D3C, SH2D7,
SH3BP2, SH3BP5, SH3GL1, SH3PXD2A, SH3RF1, SH3RF3, SHANK1, SHANK3, SHARPIN, SHC2, SHE, SHH, SHISA8, SHOC2, SHROOM3, SIDT1, SIK3, SIPA1, SIRPA, SIRT1, SIRT5, SIRT7, SIX2, SIX5, SKIDA1,
SKOR1, SLAIN1, SLC10A3, SLC12A7, SLC12A8, SLC16A10, SLC16A12, SLC16A5, SLC16A6, SLC17A7, SLC20A2, SLC22A23, SLC25A12, SLC25A24, SLC25A28, SLC25A43, SLC29A1, SLC29A3, SLC2A4RG, SLC30A1, SLC30A3, SLC30A4, SLC35B2, SLC35D2, SLC35E1,
SLC35F1, SLC37A1, SLC38A2, SLC39A10, SLC39A13, SLC41A3, SLC43A2, SLC44A3, SLC45A4, SLC49A3, SLC4A10, SLC4A2, SLC66A1, SLC67A1, SLC6A1, SLC75A1, SLC7A2, SLC7A5, SLC8A1, SLC9A1, SLC9A5, SLC9A7, SLCO2A1, SLIT3, SLX9,
SMAD2, SMAD4, SMAD5, SMAD9, SMAGP, SMARCA2, SMARCA4, SMARCC2, SMARCD2, SMARCD3, SMC4, SMCO4, SMIM13, SMIM19, SMIM43, SMNDC1, SMOX, SMPD4, SMURF2, SMYD4, SNCAIP, SNN, SNX12, SNX18, SNX2,
SNX24, SNX25, SNX29, SNX30, SNX5, SOBP, SOCS7, SON, SORBS1, SORBS3, SORCS2, SOS2, SOWAHC, SOX13, SOX21, SOX8, SP1, SPAG9, SPATA1, SPATA18, SPATA20, SPG7, SPHK1, SPIDR, SPIN1,
SPINDOC, SPOCK1, SPPL3, SPR, SPRY2, SPSB3, SPTBN1, SPTBN4, SPTSSA, SPTSSB, SRC, SRCIN1, SRGAP1, SRM, SRRM3, SRSF2, SRSF4, SRSF5, SRSF7, SSBP4, SSH1, SSH2, SSX2IP, ST3GAL2, ST3GAL3,
ST3GAL4, ST3GAL5, ST6GALNAC6, ST7, STARD10, STAU2, STIM2, STK11, STK24, STK25, STK32C, STK35, STKLD1, STMN3, STON2, STRN, STUM, STX11, STX16, STX2, STXBP5, SULF2, SULT4A1, SUMO3, SUN1,
SUN2, SURF1, SURF2, SURF4, SVBP, SVIL, SYCP2, SYDE1, SYNC, SYNCRIP, SYNDIG1L, SYNE2, SYNGAP1, SYNGR1, SYNGR3, SYNPO, SYT14, SYT7, TAB2, TACC1, TACC2, TACC3, TAF10, TAF4, TAF5L,
TAMALIN, TANGO2, TAPT1, TASOR2, TATDN2, TBC1D10B, TBC1D14, TBC1D20, TBC1D24, TBC1D2B, TBC1D5, TBC1D8, TBCCD1, TBK1, TBL1X, TBL1XR1, TBX2, TBXAS1, TCEA1, TCEA2, TCEAL3, TCF4, TCF7, TCF7L2, TCTA,
TDRD10, TDRP, TEAD1, TEDC1, TERF2, TESC, TESMIN, TET2, TEX10, TEX2, TEX22, TEX261, TEX38, TFAP4, TFDP1, TFEB, TGFBR2, THAP1, THAP4, THEMIS2, THOC7, THOP1, THSD1, TIAM2, TICAM2,
TINCR, TIPE3, TIPIN, TIRAP, TJP2, TK2, TLCD1, TLCD3A, TLCD5, TLE2, TLE3, TLE5, TLK1, TLK2, TLL1, TLN1, TLN2, TM2D3, TM6SF1, TM7SF3, TM9SF3, TMBIM1, TMBIM6, TMC7, TMCC2,
TMCO1, TMEFF1, TMEM121, TMEM129, TMEM130, TMEM131, TMEM132A, TMEM151B, TMEM164, TMEM165, TMEM171, TMEM179B, TMEM184B, TMEM196, TMEM203, TMEM235, TMEM237, TMEM240, TMEM248, TMEM25, TMEM250, TMEM253, TMEM255B, TMEM256, TMEM256-PLSCR3,
TMEM259, TMEM266, TMEM59L, TMEM62, TMEM64, TMEM74B, TMEM80, TMEM8B, TMEM98, TMOD1, TMOD2, TMTC1, TMX4, TNFAIP2, TNFAIP3, TNFRSF11A, TNIP2, TNPO2, TOP6BL, TOR1B, TOX2, TPCN1, TPD52, TPM1, TPM4,
TPPP, TPRG1L, TPRN, TPST2, TRABD, TRAC, TRAF2, TRAF4, TRAF5, TRAF7, TRAK1, TRAM1, TRAP1, TRAV26-2, TRERF1, TREX1, TRIB1, TRIB3, TRIM3, TRIM44, TRIM65, TRIM7, TRIM71, TRIO, TRIP12,
TRIP13, TRMT1, TRMT61A, TRNP1, TRPC1, TRPM7, TRPS1, TRRAP, TSC22D1, TSEN34, TSEN54, TSKU, TSNARE1, TSPAN10, TSPAN11, TSPAN14, TSPAN18, TSPAN9, TSSK3, TST, TTBK1, TTC21A, TTC23, TTC39A, TTC6,
TTC7B, TTLL11, TTPA, TTYH2, TUB, TUBA1B, TUBB, TUBB2A, TUBB3, TUBB6, TUT4, TWF1, TWIST1, TXLNA, TXNDC16, TXNDC5, TXNL4A, TXNRD2, TYRO3, UAP1L1, UBAC1, UBE2D2, UBE2D3, UBE2D4, UBE2E1,
UBE2E2, UBE2E3, UBE2I, UBE2J2, UBE2L5, UBE2Q2, UBE2S, UBE2V2, UBE2Z, UBE3C, UBFD1, UBN1, UBN2, UBTF, UGCG, ULK2, UNC119B, UNC5B, UNC79, UNC80, UNC93B1, UPF1, UPP2, UQCC5, URB2,
URGCP, USF3, USP14, USP22, USP31, USP32, USP36, USP49, USP7, UST, UTP4, UTRN, UVSSA, UXS1, VAMP5, VANGL1, VARS1, VAT1, VAV2, VDAC3, VEGFA, VEGFB, VEPH1, VEZF1, VEZT,
VGLL4, VIPR1, VLDLR, VOPP1, VPS13D, VPS26A, VPS26B, VPS36, VPS4A, VPS54, VPS8, VRK1, VSIG10L, VWA5B2, VWCE, WAC, WDR26, WDR5, WDR53, WDR81, WDR82, WEE1, WIPF3, WIZ, WNK2,
WNT10A, WNT11, WNT2B, WNT6, WNT9B, WSB2, WSCD1, WWC1, WWC3, WWP1, XKR4, XPNPEP1, XPO1, XPO4, XPO7, XPOT, XRCC3, XXYLT1, YBEY, YBX1, YBX3, YPEL1, YPEL3, YPEL5, YWHAQ,
YWHAZ, ZBTB12, ZBTB14, ZBTB2, ZBTB21, ZBTB24, ZBTB25, ZBTB34, ZBTB35, ZBTB39, ZBTB4, ZBTB46, ZBTB7A, ZBTB7C, ZBTB8A, ZC3H18, ZC3H7A, ZC3H7B, ZCCHC18, ZCCHC2, ZDHHC23, ZDHHC24, ZEB2, ZFAND3, ZFAND4,
ZFAND6, ZFHX3, ZFP28, ZFP69, ZFPM2, ZFTRAF1, ZFX, ZFYVE21, ZFYVE9, ZHX3, ZIC2, ZMAT3, ZMYM2, ZMYM4, ZMYND11, ZNF12, ZNF217, ZNF219, ZNF226, ZNF275, ZNF280D, ZNF333, ZNF362, ZNF365, ZNF385A,
ZNF423, ZNF445, ZNF462, ZNF467, ZNF513, ZNF514, ZNF516, ZNF518B, ZNF521, ZNF524, ZNF532, ZNF536, ZNF554, ZNF580, ZNF581, ZNF592, ZNF609, ZNF618, ZNF641, ZNF644, ZNF646, ZNF664, ZNF668, ZNF710, ZNF730,
ZNF746, ZNF768, ZNF770, ZNF839, ZNF879, ZSWIM5, ZSWIM6, ZSWIM7, ZXDC, ZYG11B, ZYX
